# Myoclonus, Eyelid

Organism: Homo sapiens
Source: DisGeNET, all sources
Class: Disease or Syndrome

Score 0.3 or more (1):
- MECP2 (methyl-CpG binding protein 2)

Score 0.1 to 0.3 (3):
- DHFR (dihydrofolate reductase)
- RORB (RAR related orphan receptor B)
- SLC6A1 (solute carrier family 6 member 1)

Score below 0.1, mostly text-mined (3):
CHD2, SLC2A1, SYNGAP1

UMLS: C0751349
